medium-chain fatty acid metabolic process
Canis lupus familiaris, Gene Ontology annotations

The chemical reactions and pathways involving a medium-chain fatty acid. A medium-chain fatty acid has an aliphatic tail containing 6 to 12 carbons.

Identifier: GO:0051791
Synonyms: medium chain fatty acid metabolic process; medium chain fatty acid metabolism; medium-chain fatty acid metabolism
Parent terms: is a fatty acid metabolic process
Child terms with annotated genes: medium-chain fatty acid biosynthetic process (5); medium-chain fatty acid catabolic process (4)
Aspect: biological process
Evidence codes: IEA electronic annotation

Genes annotated directly (2):
- ACADM (acyl-CoA dehydrogenase medium chain): involved in, IEA
- CROT (carnitine O-octanoyltransferase): involved in, IEA

Further genes annotated to more specific terms (5):
ABHD1 ABHD3 OXSM ACOT7 ABHD2
